# ZNF428 (zinc finger protein 428)

Organism: Homo sapiens
Source: ChEA3, ARCHS4 co-expression library
Content: the 300 genes whose expression follows the factor's most closely across public RNA-seq samples

Co-expressed genes (300):
RPL3P4, HSBP1P2, CDYL, ZBTB7A, TUBA4A, FIP1L1, STMN2, GAP43, BRD7, MAP6, RPL27A, RPL37A, RPS28, CNIH2, CCT5P2, CELF4, TUBB2B, RPL7AP73, ELAVL3, TMSB10, STMN4, BASP1, CELF5, GPC2, CTXN1,
MEX3A, TUBA1A, SOX12, BRSK2, MARCKSL1, CBX1, CACNG7, INA, FAM171A2, MAPT, RPS15AP38, NDN, GDAP1L1, RPL36A, DDAH2, KIF5C, CRMP1, DPYSL5, APC2, RPS29, NCAM1, DPYSL4, RPL13, UCHL1, RPL36,
RPS27A, NSUN5P2, H3-3A, GPM6A, COX6B1, DTX3, SMPD1, SEZ6L2, CADM4, SEPTIN3, GDI1, SBK1, STMN3, KCNK15, NAT14, PCGF2, LINGO1, ZSCAN18, IL18BP, DPYSL3, SSBP3, SOX2, MIDN, MATCAP1, PHF21B,
NSG1, PSIP1, LHX2, GTF2IP1, RPL29P11, FAM133B, TMSB15A, RPS19, DYNLL2, RPS15AP11, FBLL1, TCEAL5, NDUFB1, RPL23AP12, ZFHX2, UBL5, RNF187, MAGED4B, NOVA1, METRN, KIAA0408, RPLP1, AUTS2, COX6C, NSG2,
MAP1B, ELAVL4, POU3F3, RPL10P5, TCAF1, NACA4P, CNTFR, GDF11, TTC9B, GNG3, CCDC184, RPL35A, NLGN2, TBCA, TMEM200B, REEP2, TUBB2A, RND2, RGMA, ELOB, BEX2, FARSA, COX7C, LENG9, NCALD,
RPL23AP78, GCC1, UNCX, CELF3, SMARCA4, CAPN12, PABPN1, ANKRD13B, ZNF618, TPSG1, VPS37D, NKX6-2, DMRTA2, LHX5, ANO8, ADGRL1, CCNI, BEX1, RPS23, CAMK2N2, ST8SIA2, HSBP1, RPL34, ZNF358, SV2A,
RPS15, UBE2QL1, TAGLN3, SSBP4, ARL3, NRXN2, DCTN2, RPL17P25, DYNLT2B, RPLP1P11, CIMIP2A, LRRC4B, TTC3, NGRN, JPT1, NDUFA3, ZNF48, ATCAY, DCLK2, RPAIN, HEXD, EFS, PAFAH1B3, LMO4, UQCRB,
ATP5MC2, PLPPR3, DALRD3, PALM, RPL13A, COX7A2, MAPK8IP1, TOMM7, RUFY3, ISLR2, ZNF579, FAU, UBE2S, IQGAP1, APLP1, CACNB3, NR2F1, RPS15A, ZIC1, ARVCF, GPR173, MAGED4, NKAIN1, RNF166, RPL38,
JPH4, EPHB2, RPL9, CDK5R1, SCRT1, APBB1, NUMBL, HES4, RNF220, FZD3, BEX5, SYT5, SOBP, COA8, NREP, PAK3, ARK2C, CLIP3, DPF1, EGFL8, CUTA, ZFHX4, DRAXIN, RPL6, PIANP,
YIPF2, ARHGAP33, GNAO1, MARK4, ATAT1, EBF3, DYNC1I2, RPLP2, RPL31, PTOV1, RAB6B, ATP5MG, B4GALNT4, HSP90AA2P, RPL41, TSPAN11, PTMS, FUZ, SCN3B, NDUFV3, SMARCD3, RPL13AP3, TCEAL2, MSANTD3-TMEFF1, CTNND2,
RPS14, GPSM1, RPL13AP20, FAM219A, TUBB3, SINHCAFP3, TAFA5, RPL32, MAP2, RPL29P12, CIRBP, LRP3, RAB11B, CSNK1E, EIF5AL1, POU2F2, PA2G4P4, TCEAL7, NEFM, FXYD6, PEBP1, ENHO, XKR4, MYT1, RTL8C,
PODXL2, CBARP, TMEM35A, SCAMP5, NACAD, FKBP2, TXNL4A, PCBP4, ELFN1, CTNNA2, CCDC112, MYL6B, SCRT2, FAM131B, BEX3, GDF1, CHRNA4, NYAP1, TIMM13, TUBAP2, RPS15AP24, SRPK2, MAGEF1, VSTM2L, TMEM200C
